glycerolipid metabolic process
Rattus norvegicus, Gene Ontology annotations

The chemical reactions and pathways involving glycerolipids, any lipid with a glycerol backbone. Diacylglycerol and phosphatidate are key lipid intermediates of glycerolipid biosynthesis.

Identifier: GO:0046486
Synonyms: glycerolipid metabolism
Parent terms: is a lipid metabolic process
Child terms with annotated genes: acylglycerol metabolic process (110); glycerophospholipid metabolic process (249); glycerolipid biosynthetic process (168); glycerolipid catabolic process (57)
Aspect: biological process
Further genes annotated only to more specific terms: 315
Evidence codes: IBA biological aspect of ancestor; IDA direct assay; IEA electronic annotation; ISO sequence orthology

Genes annotated directly (7):
- Dgke (diacylglycerol kinase epsilon): involved in, IBA; IEA
- Dgkq (diacylglycerol kinase, theta): involved in, IBA; IEA; ISO
- Dgat1 (diacylglycerol O-acyltransferase 1): involved in, IDA PMID:12193544; IEA
- Gpd1 (glycerol-3-phosphate dehydrogenase 1): involved in, IDA PMID:2997397
- Dgkh (diacylglycerol kinase, eta): involved in, IEA
- Dgki (diacylglycerol kinase, iota): involved in, IEA
- Dgkk (diacylglycerol kinase kappa): involved in, IEA

Genes annotated directly: involved in, IEA; ISO (5):
Dgka, Dgkb, Dgkg, Dgkz, Gal3st1
